Organism: Gallus gallus
Source: Gene Ontology annotations
Aspect: biological process
Evidence codes: IEA electronic annotation

Genes annotated directly (1):
- PRICKLE1 (prickle planar cell polarity protein 1): involved in, IEA

GO term: focal adhesion disassembly
The disaggregation of a focal adhesion into its constituent components. A focal adhesion is a complex of intracellular signaling and structural proteins that provides a structural link between the internal actin cytoskeleton and the ECM, and also functions as a locus of signal transduction activity.
Identifier: GO:0120181
Parent terms: is a cell-substrate junction disassembly
